AMISULPRIDE
Homo sapiens, Probes & Drugs

Targets (36):
- ADRA1A (adrenoceptor alpha 1A): biochemical pActivity 5.15
- ADRA2A (adrenoceptor alpha 2A): biochemical pActivity 5.95; cellular pActivity 4.89
- ADRA2B (adrenoceptor alpha 2B): biochemical pActivity 5.82
- ADRA2C (adrenoceptor alpha 2C): biochemical pActivity 6.15
- ALOX15 (arachidonate 15-lipoxygenase): biochemical pActivity 4.6
- DRD2 (dopamine receptor D2): antagonist; biochemical pActivity 7.9; cellular pActivity 8.52
- DRD3 (dopamine receptor D3): antagonist; biochemical pActivity 8.46; cellular pActivity 8.4
- DRD4 (dopamine receptor D4): biochemical pActivity 5.63
- FFP: biochemical pActivity 4.05
- HRH1 (histamine receptor H1): biochemical pActivity 4.52
- HRH3 (histamine receptor H3): biochemical pActivity 4.92
- HTR1A (5-hydroxytryptamine receptor 1A): antagonist; drug target
- HTR1B (5-hydroxytryptamine receptor 1B): biochemical pActivity 5.76
- HTR1D (5-hydroxytryptamine receptor 1D): biochemical pActivity 5.87
- HTR1E (5-hydroxytryptamine receptor 1E): antagonist; drug target
- HTR1F (5-hydroxytryptamine receptor 1F): antagonist; drug target
- HTR2A (5-hydroxytryptamine receptor 2A): antagonist; biochemical pActivity 5.08; cellular pActivity 6.2
- HTR2B (5-hydroxytryptamine receptor 2B): biochemical pActivity 7.89; cellular pActivity 6.33
- HTR2C (5-hydroxytryptamine receptor 2C): antagonist; drug target
- HTR3A (5-hydroxytryptamine receptor 3A): antagonist; drug target
- HTR3B (5-hydroxytryptamine receptor 3B): antagonist; drug target
- HTR3C (5-hydroxytryptamine receptor 3C): antagonist; drug target
- HTR3D (5-hydroxytryptamine receptor 3D): antagonist; drug target
- HTR3E (5-hydroxytryptamine receptor 3E): antagonist; drug target
- HTR4 (5-hydroxytryptamine receptor 4): antagonist; drug target
- HTR5A (5-hydroxytryptamine receptor 5A): antagonist; drug target
- HTR6 (5-hydroxytryptamine receptor 6): biochemical pActivity 5.38
- HTR7 (5-hydroxytryptamine receptor 7): antagonist; biochemical pActivity 7.94; cellular pActivity 7.6
- KCNH2 (potassium voltage-gated channel subfamily H member 2): biochemical pActivity 4.62
- LMNA (lamin A/C): biochemical pActivity 5.4
- MAPK1 (mitogen-activated protein kinase 1): biochemical pActivity 4.45
- OPRD1 (opioid receptor delta 1): agonist
- OPRK1 (opioid receptor kappa 1): agonist
- OPRM1 (opioid receptor mu 1): agonist
- PTGS1 (prostaglandin-endoperoxide synthase 1): biochemical pActivity 4.54
- TSHR (thyroid stimulating hormone receptor): biochemical pActivity 4.4
